# neurodevelopmental disorder with hypotonia, epilepsy, and absent speech

Organism: Caenorhabditis elegans
Source: Alliance of Genome Resources disease annotations
Evidence codes: IEA electronic annotation

An autosomal recessive intellectual developmental disorder characterized by infantile hypotonia, profoundly impaired motor and cognitive development, absent speech, and early-onset seizures that has material basis in homozygous or compound heterozygous mutation in the UNC13A gene on chromosome 19p13.

Associated genes (1):
- unc-13 (Phorbol ester/diacylglycerol-binding protein unc-13;Protein kinase C): implicated via orthology, IEA based on UNC13A (Hsa)

Identifier: DOID:0061252
Parent terms: is a autosomal recessive intellectual developmental disorder
